termination of RNA polymerase II transcription
Candidozyma auris, Gene Ontology annotations

A transcription termination process that completes the production of a primary RNA polymerase II transcript.

Identifier: GO:0006369
Synonyms: RNA 3'-end formation by RNA polymerase II; RNA polymerase II transcription termination; transcription termination from Pol II promoter; transcription termination from RNA polymerase II promoter
Parent terms: is a DNA-templated transcription termination; part of transcription by RNA polymerase II
Child terms with annotated genes: termination of RNA polymerase II transcription, exosome-dependent (2)
Aspect: biological process
Evidence codes: IEA electronic annotation

Genes annotated directly (2):
- B9J08_003182: acts upstream of or within, IEA
- RPB1: acts upstream of or within, IEA

Further genes annotated to more specific terms (2):
B9J08_001396, B9J08_003915
